Organism: Xenopus tropicalis
Source: Alliance of Genome Resources disease annotations
Evidence codes: IEA electronic annotation

Associated genes (1):
- cln8 (CLN8, transmembrane ER and ERGIC protein): implicated via orthology, IEA based on CLN8 (Hsa), Cln8 (Mmu)

Disease: neuronal ceroid lipofuscinosis 8
A neuronal ceroid lipofuscinosis that is characterized by a late infantile onset of symptoms (seizures or motor impairment followed by mental regression, myoclonus, speech impairment, loss of vision, and personality disorders) and a mixed combination of 'granular,' 'curvilinear,' and 'fingerprint' profile lipopigment patterns and has material basis in homozygous or compound heterozygous mutation in the CLN8 gene on chromosome 8p23.
Identifier: DOID:0110723
Synonyms: CLN8
Parent terms: is a autosomal recessive disease; is a neuronal ceroid lipofuscinosis
